leiomyomatosis
Rattus norvegicus, Rat Genome Database disease ontology annotations

A leiomyoma that is multiple and diffuse.

Identifier: DOID:5138
Synonyms: leiomyomatoses
Parent terms: is a leiomyoma
Child terms with annotated genes: Hereditary Leiomyomatosis and Renal Cell Cancer (2)
Evidence codes: ISO sequence orthology

Genes annotated directly (1):
- Cd44 (CD44 molecule): ISO PMID:15762960

Further genes annotated to more specific terms (2):
Fh, Ptch1
